Organism: Mus musculus
Source: TargetScan Mouse
Method: predicted from conserved seed matches in 3' UTRs; 8mer sites are usually the strongest, then 7mer-m8 and 7mer-A1

Predicted targets whose best site is 7mer-1a (24):
Plagl2, Nkx2-3, B3gat2, Mettl1, Marchf4, Phc3, Surf2, Dkk2, Psmb5, Zfp644, Sox12, Zfp507, Kdm5b, Tet3, Naa15, Ccnt2, Siah1a, Ipo7, Gxylt1, Aldh1a1, Stau1, Tmem115, Chd1, Maml2

Predicted targets whose best site is 7mer-m8 (64):
4930533K18Rik, Aak1, Abhd17b, Arhgap44, Asb4, Atxn7l3, Bahcc1, Bcorl1, Btaf1, Cadm1, Ccdc66, Cops7b, Crebrf, Dcc, Dnajc21, Dynll1, Elavl2, Fgf13, Fgf9, Gab2, Golga3, Gucy1a2, Gzf1, H3f3b, Hnrnpa2b1,
Idh2, Irx5, Mamdc2, Maml3, Mark1, Mpv17l2, Mtrex, Nfat5, Pdpk1, Pdzrn3, Phf20l1, Pim1, Ppp3cb, Prrc2c, Ptpn12, Rassf3, Rbis, Rnf34, Rufy2, Sack1g, Scn3b, Shfl, Slain2, Slc10a7, Slc8a1,
Smad2, Smoc1, Snrpd1, Sp5, Srsf1, Stk35, Stk4, Tanc1, Tbx2, Timm23, Tsc22d2, Wipf3, Zfp281, Zfp827

Predicted targets whose best site is 8mer (58):
3222401L13Rik, Aff3, Agbl5, Ankrd13a, Ar, Arhgap5, Arl1, Armc8, Bivm, Cabp2, Ccdc117, Ccdc47, Cdh7, Celf2, Chst3, Cnksr2, Col6a6, Copg2, Ctu2, Dll4, Dlx3, Dock3, Elfn2, Epha3, Fam234b,
Gabra1, Gabrb3, Glis1, Gpr153, Grhl2, Hpse2, Itgb3bp, Kctd1, Lmo3, Macir, Map3k7, Map7d1, Map9, Mex3a, Nalcn, Nr2c2, Nr3c1, Pawr, Piga, Pik3r1, Pitx3, Pten, Rhoq, Rpl37a, Slc12a5,
Srsf3, Srsf3-ps, Sypl1, Tenm2, Tmub2, Tob1, Unc5c, Zc3hav1

microRNA family: miR-486-5p
